# Choreoacanthocytosis

Organism: Homo sapiens
Source: Enrichr library Rare Diseases GeneRIF ARCHS4 Predictions
Set type: genes associated with a disease
Resource: https://www.ncbi.nlm.nih.gov/gene/about-generif

Genes (200):
TCP11L2, MORC3, TRANK1, SPTB, SLC25A37, HBM, C11orf21, HK1, MXD1, MARF1, IFIT1B, KLF1, IKZF1, OR2W3, ATM, RHAG, EPB41, PTPRJ, SLFN14, FERMT3, TLCD4, LCP1, SPATA20P1, TMEM154, FOXO3,
PTPRC, DAPP1, THEMIS2, RNF213, IGF2R, JAK2, HBB, TLR2, RIPOR2, EIF2AK1, KLF13, RHCE, PPP3R1, WIPF1, CTB-133G6.1, ARHGAP25, GVINP1, MBNL1, FYB1, TLR1, FOXO4, DYSF, SPN, HMBS, XPO6,
CTSS, LYST, TLN1, AHSP, RBM38, ARAP1, TNFRSF10C, HBQ1, FPR2, KDM7A, PIM1, SLC12A6, GMPR, DCAF12, PIK3CG, LBR, HEMGN, BTK, FGL2, BACH1, USP12, FAM117A, NBEAL2, CFP, NIBAN1,
BMP2K, LPIN2, KAT2B, DOCK2, R3HDM4, APAF1, PIK3CD, TENT5C, ABCB10, VNN2, TMCC2, SMCHD1, GSPT1, MTPN, ERFE, CLEC12A, ABCA7, OSBP2, AC013264.1, FBXO7, RNF149, MPP1, SSH2, WDR26, CFLAR,
HCLS1, NLRC4, EPOR, STXBP2, LILRA1, CR1, BLVRB, HBBP1, PLXNC1, AOAH, STK40, TSPO2, BNIP3L, TMEM140, DOCK8, SORL1, STAT5B, HBG2, TRIM58, MAPK14, RNF10, JAML, TLR8, ALOX5, USP15,
TREML2, STRADB, KLF3, ADIPOR1, RESF1, FGR, PKLR, TAL1, PHOSPHO1, UNC13D, CR1L, DOCK11, ERMAP, EHBP1L1, CSF2RB, NCOA4, DMTN, FMNL1, UBAC1, RASSF2, PICALM, KCNH2, MKRN1, SPTA1, HBD,
NADK, IL17RA, HCK, VASP, XK, HBA1, XPO7, TLR6, GLT1D1, MYO1F, PADI4, TFRC, NFE2, NCF2, YOD1, SIRPB1, GYPC, GCA, MBNL3, LRRK2, ADGRE3, GMIP, SMAP2, CPPED1, WNK1,
GRK6, SNCA, RIOK3, HERC1, MNDA, DOK3, NCF1B, TRIM10, ANK1, P2RY13, E2F2, PRKCB, STK4, GRAP2, EPB42, DDX60L, NATD1, GYPA, ADGRE1, BCL2L1, FECH, ARHGAP30, MARCHF8, GFI1B, KEL
